Organism: Drosophila melanogaster
Source: Alliance of Genome Resources disease annotations
Evidence codes: IEA electronic annotation

Associated genes (1):
- Sec23 (Secretory 23): implicated via orthology, IEA based on SEC23 (Sce), SEC23B (Hsa)

Disease: congenital dyserythropoietic anemia type II
A congenital dyserythropoietic anemia characterized by mild to severe anemia, bi- and multinucleated erythroblasts in bone marrow, jaundice and splenomegaly and may lead to liver iron overload and gallstones that has material basis in homozygous or compound heterozygous mutation in the SEC23B gene on chromosome 20p11.23.
Identifier: DOID:0111401
Synonyms: CDA II; CDAN2; CDA type 2; CDA type II; congenital dyserythropoietic anaemia type 2; congenital dyserythropoietic anaemia type II
Parent terms: is a autosomal recessive disease; is a congenital dyserythropoietic anemia
